# carbohydrate transmembrane transport

Organism: Macaca mulatta
Source: Gene Ontology annotations
Aspect: biological process
Evidence codes: IEA electronic annotation

The process in which a carbohydrate is transported across a membrane.

Genes annotated directly: involved in, IEA (4):
SLC50A1, SLC5A3, SLC5A9, TMEM144

Further genes annotated to more specific terms (33):
AQP10, AQP11, AQP2, AQP3, AQP7, AQP9, DHRS7C, FDFT1, HNF1A, LOC715795, MIF, SLC23A1, SLC23A2, SLC26A7, SLC27A1, SLC27A4, SLC2A1, SLC2A10, SLC2A11, SLC2A12, SLC2A2, SLC2A3, SLC2A4, SLC2A5, SLC2A7,
SLC2A8, SLC2A9, SLC45A1, SLC5A1, SLC5A10, SLC5A2, SLC5A4, ZDHHC7

Identifier: GO:0034219
Synonyms: carbohydrate membrane transport; transmembrane carbohydrate transport
Parent terms: is a carbohydrate transport; is a transmembrane transport
Child terms with annotated genes: monosaccharide transmembrane transport (28); glycerol transmembrane transport (6); gluconate transmembrane transport (1); carbohydrate import across plasma membrane (17)
